Organism: Homo sapiens
Source: TransmiR v3, ChIP-seq

Level 1: binding at a predicted promoter (80):
- hsa-mir-6727
- hsa-mir-19a
- hsa-mir-1538
- hsa-mir-151a
- hsa-mir-10401
- hsa-mir-301b
- hsa-mir-3917
- hsa-mir-3648-1
- hsa-mir-3174
- hsa-mir-8089
- hsa-mir-6080
- hsa-mir-130b
- hsa-let-7a-1
- hsa-mir-5192
- hsa-mir-6724-1
- hsa-mir-4797
- hsa-mir-3649
- hsa-mir-4748
- hsa-mir-18a
- hsa-mir-6505
- hsa-mir-1289-1
- hsa-mir-940
- hsa-mir-19b-1
- hsa-mir-3940
- hsa-mir-619
- hsa-mir-5002
- hsa-mir-661
- hsa-mir-5787
- hsa-mir-3178
- hsa-mir-3680-2
- hsa-mir-6859-2
- hsa-mir-3648-2
- hsa-mir-92a-1
- hsa-mir-1301
- hsa-mir-3190
- hsa-mir-10396b
- hsa-mir-663a
- hsa-mir-3677
- hsa-mir-6724-2
- hsa-mir-20a
- hsa-mir-25
- hsa-mir-4633
- hsa-mir-1302-10
- hsa-let-7f-1
- hsa-let-7d
- hsa-mir-106b
- hsa-mir-6755
- hsa-mir-27a
- hsa-mir-4784
- hsa-mir-1302-9
- hsa-mir-9718
- hsa-mir-23a
- hsa-mir-7155
- hsa-mir-8078
- hsa-mir-17
- hsa-mir-1302-2
- hsa-mir-4517
- hsa-mir-6793
- hsa-mir-12136
- hsa-mir-24-2
- hsa-mir-638
- hsa-mir-1302-3
- hsa-mir-10396a
- hsa-mir-6083
- hsa-mir-93
- hsa-mir-4751
- hsa-mir-6724-3
- hsa-mir-6754
- hsa-mir-613
- hsa-mir-10397
- hsa-mir-4444-1
- hsa-mir-6736
- hsa-mir-616
- hsa-mir-6724-4
- hsa-mir-5194
- hsa-mir-5682
- hsa-mir-5690
- hsa-mir-6516
- hsa-mir-6529
- hsa-mir-7161

Level 2: binding at a promoter supported by high-throughput data (91):
hsa-mir-1273h, hsa-mir-3680-1, hsa-mir-1228, hsa-mir-4758, hsa-mir-1908, hsa-mir-22, hsa-mir-4485, hsa-mir-4639, hsa-mir-1302-11, hsa-mir-6717, hsa-mir-1292, hsa-mir-3944, hsa-mir-6859-1, hsa-mir-3179-4, hsa-mir-4504, hsa-mir-6802, hsa-mir-6741, hsa-mir-4315-1, hsa-mir-30c-1, hsa-mir-339, hsa-mir-600, hsa-mir-1253, hsa-mir-641, hsa-mir-484, hsa-mir-4323,
hsa-mir-92b, hsa-mir-558, hsa-mir-4512, hsa-mir-4733, hsa-mir-5706, hsa-mir-1273c, hsa-mir-1303, hsa-mir-4315-2, hsa-mir-4448, hsa-mir-6780a, hsa-mir-30e, hsa-mir-4738, hsa-mir-4707, hsa-mir-562, hsa-mir-4786, hsa-mir-6888, hsa-mir-6803, hsa-mir-4680, hsa-mir-6816, hsa-mir-586, hsa-mir-676, hsa-mir-3610, hsa-mir-4761, hsa-mir-1244-1, hsa-mir-5587,
hsa-mir-3177, hsa-mir-6856, hsa-mir-4306, hsa-mir-3179-1, hsa-mir-1914, hsa-mir-555, hsa-mir-4651, hsa-mir-5001, hsa-mir-4762, hsa-mir-4681, hsa-mir-6859-3, hsa-mir-4753, hsa-mir-3611, hsa-mir-6506, hsa-mir-7106, hsa-mir-103a-2, hsa-mir-2909, hsa-mir-647, hsa-mir-4434, hsa-mir-6864, hsa-mir-6870, hsa-mir-3173, hsa-mir-4653, hsa-mir-8072, hsa-mir-3176,
hsa-mir-5096, hsa-mir-4655, hsa-mir-324, hsa-mir-6734, hsa-mir-1539, hsa-mir-6804, hsa-mir-943, hsa-mir-6865, hsa-mir-3132, hsa-mir-1236, hsa-mir-4640, hsa-mir-6732, hsa-mir-762, hsa-mir-635, hsa-mir-3939, hsa-mir-4523

Transcription factor: HNRNPK (heterogeneous nuclear ribonucleoprotein K)
